Organism: Caenorhabditis elegans
Source: Gene Ontology annotations
Aspect: biological process
Evidence codes: IDA direct assay; IMP mutant phenotype; ISS sequence or structural similarity

Genes annotated directly (3):
- cst-1 (Serine/threonine-protein kinase cst-1 37kDa subunit): involved in, ISS (happens during cellular response to oxidative stress) PMID:11278283
- pmk-1 (Mitogen-activated protein kinase pmk-1): involved in, IDA PMID:16166371
- tpa-1 (Protein kinase C-like 1): involved in, IMP (has input mlk-1) PMID:23072806

GO term: peptidyl-serine phosphorylation
The phosphorylation of peptidyl-serine to form peptidyl-O-phospho-L-serine.
Identifier: GO:0018105
Parent terms: is a protein phosphorylation
